Disease: renal tuberculosis
Species: Homo sapiens
Database: Rat Genome Database disease ontology annotations
Description: An urogenital tuberculosis that results in formation of granulomas located in kidney.
Identifier: DOID:9733
Synonyms: Renal Tuberculoses; tuberculosis of kidney
Parent terms: is a urogenital tuberculosis; is a kidney disease
Evidence codes: IAGP association of genotype and phenotype; IEP expression pattern

Genes annotated directly (1):
- IL4R (interleukin 4 receptor): IAGP PMID:19548368; IEP PMID:21251883
